pyridine nucleotide catabolic process
Homo sapiens, Harmonizome dataset GO Biological Process Annotations 2025

The chemical reactions and pathways resulting in the breakdown of a pyridine nucleotide, a nucleotide characterized by a pyridine derivative as a nitrogen base. (Gene Ontology, GO_0019364)

Link: http://amigo.geneontology.org/amigo/term/GO:0019364
Set type: biological process
Association: gene-biological process associations from curated gene annotations
Measurement: association by literature curation

Genes (33):
ALDOB ALDOC ENO1 ENO2 ENO3 ENO4 GAPDH GAPDHS GNPDA1 HKDC1 HOOK2 HOOK3 LDHA LOC112694756 MAP4K2 NUDT12 NUDT13 NUDT17 PFKFB1 PFKFB2 PFKL PFKM PGAM2 PGAM4 PGK1
PGK2 PGM1 PKLR PKM SARM1 TAC4 TPI1 UCP2
